GO term: regulation of postsynapse assembly
Species: Bos taurus
Database: Gene Ontology annotations
Description: Any process that modulates the frequency, rate or extent of postsynapse assembly, the aggregation, arrangement and bonding together of a set of components to form a postsynapse.
Identifier: GO:0150052
Parent terms: is a regulation of synapse assembly; is a regulation of postsynapse organization
Regulates: regulates postsynapse assembly
Aspect: biological process
Evidence codes: IEA electronic annotation

Genes annotated directly: involved in, IEA (19):
- RTN4 (reticulon 4)
- CYFIP2 (cytoplasmic FMR1 interacting protein 2)
- ASIC2 (acid sensing ion channel subunit 2)
- GNA13 (G protein subunit alpha 13)
- HTR4 (5-hydroxytryptamine receptor 4)
- ARHGEF15 (Rho guanine nucleotide exchange factor 15)
- MAP1B (microtubule associated protein 1B)
- UBE3B (ubiquitin protein ligase E3B)
- LRP4 (LDL receptor related protein 4)
- DOCK10 (dedicator of cytokinesis 10)
- RAC1 (Rac family small GTPase 1)
- PPP1R9B (protein phosphatase 1 regulatory subunit 9B)
- CARMIL3 (capping protein regulator and myosin 1 linker 3)
- MARK1 (microtubule affinity regulating kinase 1)
- S1PR2 (sphingosine-1-phosphate receptor 2)
- NAE1 (NEDD8 activating enzyme E1 subunit 1)
- NECTIN3 (nectin cell adhesion molecule 3)
- DCX (doublecortin)
- CRMP1 (collapsin response mediator protein 1)
